# BAGR(WBbt:0003823)

Organism: Caenorhabditis elegans
Source: WormEnrichr library Anatomic Associations WormBase 2018
Set type: genes associated with an anatomical structure

Genes (42):
- cah-2 (Putative carbonic anhydrase-like protein 2)
- csk-1 (Serine-threonine/tyrosine-protein kinase catalytic domain-containing protein;Tyrosine-protein kinase csk-1)
- dkf-2 (Serine/threonine-protein kinase dkf-2)
- eat-20 (Abnormal pharyngeal pumping eat-20)
- eat-4 (Major facilitator superfamily (MFS) profile domain-containing protein;putative vesicular glutamate transporter eat-4)
- egl-13 (HMG box domain-containing protein;Transcription factor egl-13)
- egl-2 (Potassium voltage-gated channel protein eag)
- ets-5 (ETS domain-containing protein;ETS domain-containing transcription factor ets-5)
- flp-10 (FMRF-Like Peptide)
- flp-11 (SPLDEEDFAPESPLQ-amide)
- flp-12 (FMRF-Like Peptide)
- flp-13 (SPSAVPLIRF-amide)
- flp-17 (FMRF-Like Peptide)
- flp-19 (WANQVRF-amide)
- frpr-18 (FMRFamide peptide receptor frpr-18)
- gcy-31 (Soluble guanylate cyclase gcy-31;guanylate cyclase)
- gcy-33 (Soluble guanylate cyclase gcy-33;guanylate cyclase)
- gcy-9 (Receptor-type guanylate cyclase gcy-9)
- glb-5 (Globin domain-containing protein)
- ins-1 (Insulin-like peptide INSL5)
- inx-19 (Innexin-19)
- mapk-15 (Mitogen-activated protein kinase 15)
- mgl-3 (G-protein coupled receptors family 3 profile domain-containing protein)
- mir-791 (miscRNA)
- mom-4 (Mitogen-activated protein kinase kinase kinase mom-4)
- ncs-1 (Neuronal calcium sensor 1)
- ncx-5 (Sodium/calcium exchanger membrane region domain-containing protein)
- nhr-83 (pseudo)
- nlp-3 (Neuropeptide-Like Protein)
- oig-8 (Ig-like domain-containing protein)
- olrn-1 (G_PROTEIN_RECEP_F1_2 domain-containing protein)
- pdl-1 (Phosphodiesterase delta-like protein)
- pef-1 (Serine/threonine-protein phosphatase with EF-hands pef-1)
- plc-1 (1-phosphatidylinositol 4,5-bisphosphate phosphodiesterase epsilon-1;Phosphoinositide phospholipase C)
- pmk-3 (Mitogen-activated protein kinase pmk-3;mitogen-activated protein kinase)
- src-1 (Tyrosine protein-kinase src-1)
- tax-2 (Cyclic nucleotide-binding domain-containing protein)
- tol-1 (TIR domain-containing protein)
- trp-1 (Transient receptor ion channel domain-containing protein;Transient-receptor-potential-like protein)
- tyra-3 (G-protein coupled receptors family 1 profile domain-containing protein)
- Y55D5A.1 (Mediator complex subunit 8)
- zig-4 (Zwei Ig domain protein zig-4)
